# cerebrospinal fluid contacting neuron

Organism: Danio rerio
Source: ZFIN single-gene phenotypes, by affected structure or process
Aspect: zebrafish anatomy

Spinal cord interneuron located along the central canal that extends a microvilliated apical process into the cerebrospinal fluid and extends ascending axonal projections ventrally and ipsilaterally. CSF-cNs are GABAergic neurons that express PKD2L1 (TRPP3) channels and have been shown to be chemosensory and mechanosensory, responding to pH and osmolarity changes as well as mechanical stimuli associated with tail bending. CSF-cNs originate from two distinct progenitor domains, p3 and pMN. CSF-cNs project onto caudal primary (CaP motor neurons) and commissural primary ascending (CoPA) sensory interneurons within the escape circuit as well as onto V0-v interneurons within the slow swimming circuit.

Genes whose perturbation gives this phenotype (8):
- adrb1 (adrenoceptor beta 1): (decreased distribution) TU + MO3-adrb1 + MO4-tp53 ZDB-PUB-210210-3; (decreased distribution) ouc2023Tg; rk8Tg + MO3-adrb1 ZDB-PUB-210210-3; (decreased amount) ouc2023Tg; rk8Tg + MO3-adrb1 ZDB-PUB-210210-3
- adrb2b (adrenoceptor beta 2, surface b): (decreased amount) ouc2023Tg; rk8Tg + MO3-adrb2b ZDB-PUB-210210-3; (decreased distribution) TU + MO3-adrb2b + MO4-tp53 ZDB-PUB-210210-3; (decreased distribution) ouc2023Tg; rk8Tg + MO3-adrb2b ZDB-PUB-210210-3
- ascl1a (achaete-scute family bHLH transcription factor 1a): (decreased amount) ascl1a<t25215/t25215> ZDB-PUB-200826-10
- ascl1b (achaete-scute family bHLH transcription factor 1b): (decreased amount) WT + MO1-ascl1b ZDB-PUB-200826-10
- cfap298 (cilia and flagella associated protein 298): (response to mechanical stimulus process quality) cfap298<tm304/tm304>; icm07Tg ZDB-PUB-200225-24; (response to mechanical stimulus decreased occurrence) cfap298<tm304/tm304>; icm07Tg ZDB-PUB-200225-24
- crb1 (crumbs cell polarity complex component 1): (cell projection decreased size) crb1<icm31/icm31> ZDB-PUB-190422-16; (cell morphogenesis process quality) crb1<icm31/icm31> ZDB-PUB-190422-16
- espn (espin): (cell projection decreased size) espn<icm26/icm26> ZDB-PUB-190422-16; (cellular response to mechanical stimulus process quality) espn<icm26/icm26> ZDB-PUB-190422-16; (cell morphogenesis process quality) espn<icm26/icm26> ZDB-PUB-190422-16
- sspo (SCO-spondin): (decreased amount) sspo<icm13/icm13> ZDB-PUB-200516-4; (response to mechanical stimulus process quality) sspo<icm15/icm15>; icm07Tg ZDB-PUB-200225-24; (response to mechanical stimulus decreased occurrence) sspo<icm15/icm15>; icm07Tg ZDB-PUB-200225-24

Further genes annotated to more specific terms (7):
fmr1, gata2a, gata3, isl1a, kif11, pkd2l1, tal1

Identifier: ZFA:0007120
Synonyms: CSF-cN; CSF-cNs
Parent terms: is a spinal cord interneuron; is a mechanoreceptor cell; is a chemoreceptor cell
Child terms with annotated genes: Kolmer-Agduhr neuron (7)
